Organism: Drosophila melanogaster
Source: Gene Ontology annotations
Aspect: cellular component
Evidence codes: IBA biological aspect of ancestor; IEA electronic annotation; ISS sequence or structural similarity

Genes annotated directly (6):
- Trs33: part of, ISS; IBA; ISS PMID:10908590
- Trs31: part of, IEA; ISS; ISS PMID:10908590
- Bet5 (Blocked early in transport 5): part of, IEA; ISS
- CG11396 (uncharacterized protein): part of, IBA
- Trs23: part of, IEA; ISS; IBA; ISS PMID:10908590
- Bet3 (Blocked early in transport 3): part of, IEA; ISS; IBA

Genes annotated directly: part of, ISS (4):
- l(3)76BDm (lethal (3) 76BDm)
- SIDL (Shal Interactor of Di-Leucine Motif)
- brun (brunelleschi)
- Trs20

Further genes annotated to more specific terms (3):
CG4953, CG9067, gry

GO term: TRAPP complex
A large complex that acts as a tethering factor involved in transporting vesicles from the ER through the Golgi to the plasma membrane. A TRAPP (transport protein particle) complex has a core set of proteins which are joined by specific subunits depending on the cellular component where a given TRAPP complex is active.
Identifier: GO:0030008
Synonyms: transport protein particle; transport protein particle complex
Parent terms: is a vesicle tethering complex; is a intracellular protein-containing complex
Child terms with annotated genes: TRAPPI protein complex (1); TRAPPII protein complex (9); TRAPPIII protein complex (11)
